Kinase: PDPK1 (3-phosphoinositide dependent protein kinase 1)
Organism: Homo sapiens
Source: KEA3, PhosD.All library
Content: substrates predicted by PhosD

Predicted substrates (820):
ABI1, ABI3, ABL1, ABL2, ACIN1, ACVR1, ACVR1B, ADAP1, ADAR, AFAP1, AHNAK, AHR, AIM2, AJUBA, AKAP1, AKT1, AKT2, AKT3, ALK, ALYREF, ANKRD12, ANKRD28, ANKS1B, ANKZF1, AP1B1,
AP2A1, AP2A2, AP2B1, APBB1, APBB2, APC, APPL1, ARAF, ARFGEF1, ARFGEF2, ARHGAP10, ARHGAP21, ARHGAP26, ARHGAP29, ARHGAP32, ARHGEF2, ARHGEF6, ARHGEF7, ARK2C, ARNT, ASAP1, ASAP2, ASB2, ASB3, ATF7IP,
ATM, ATR, AURKA, AURKB, BAIAP2, BCAR3, BCR, BIN1, BLM, BMI1, BMPR1A, BMPR2, BMX, BRAF, BRAP, BRCA1, BRIP1, BTK, CAMK2A, CAMK2G, CAMKK1, CAMKK2, CAND1, CARD11, CARHSP1,
CBL, CBLB, CBLL1, CD2AP, CD3E, CD4, CD48, CD79B, CDK1, CDK11A, CDK11B, CDK14, CDK16, CDK2, CDK3, CDK4, CDK5, CDK6, CDK7, CDK9, CDKN2A, CELF1, CERT1, CHD1L, CHD3,
CHD4, CHEK1, CHEK2, CHN2, CHUK, CIRBP, CKAP5, CLK2, CLTC, CNKSR1, CNOT9, COP1, COPB1, CPNE1, CPNE4, CPSF7, CRK, CRKL, CSK, CSNK1A1, CSNK1A1L, CSNK1D, CSNK1E, CSNK2A1, CSNK2A2,
CTNNB1, CTNNBL1, CTNND1, CTNND2, CTTN, CTTNBP2, CWC22, CYTH1, DAAM1, DAB1, DAB2, DAB2IP, DAPK3, DAXX, DAZAP1, DBNL, DDX1, DDX17, DDX23, DDX39B, DDX3X, DDX46, DDX5, DDX6, DEF6,
DGCR8, DGKE, DHX15, DHX30, DHX36, DHX58, DHX9, DICER1, DLG1, DLG2, DLG3, DLG4, DNM1, DNM2, DOCK4, DOK1, DTX3L, DVL1, DYRK1A, DYRK1B, DYRK2, ECT2, EEF1D, EEF2K, EGFR,
EIF2AK2, EIF2AK4, EIF2S1, EIF3B, EIF3G, EIF4A1, EIF4A3, EIF4B, EIF5A, ELAVL1, ENAH, EPAS1, EPB41L2, EPB41L3, EPHA2, EPS8, ERBB2, ERBB3, ERBIN, ERCC6, ERN1, ESRP2, ESYT1, ETS1, ETS2,
EWSR1, EZR, F11R, FANCM, FCGR3A, FCRL3, FER, FGD1, FGR, FHL1, FHL2, FHL3, FLNA, FLNB, FLT1, FMR1, FN1, FRS2, FUBP3, FUS, FYN, G3BP1, GAB1, GAB2, GIPC1,
GIT1, GIT2, GRAP2, GRB10, GRB14, GRB2, GRK2, GRK5, GSK3A, GSK3B, GTF2H1, GULP1, HCFC1, HCK, HCLS1, HDLBP, HECW2, HELQ, HGH1, HLA-A, HLCS, HLTF, HMGB1, HNRNPA0, HNRNPA1,
HNRNPA2B1, HNRNPA3, HNRNPAB, HNRNPC, HNRNPCL1, HNRNPD, HNRNPDL, HNRNPF, HNRNPH1, HNRNPH2, HNRNPK, HNRNPL, HNRNPM, HNRNPR, HOMER3, HSP90AA1, HSP90AB1, HSP90B1, HSPG2, HTATSF1, HTRA2, HTT, HUWE1, IBTK, ICAM1,
IFNAR1, IFRD1, IGF1R, IGF2BP2, IGF2BP3, IGSF8, IKBKB, IKBKE, IL3RA, IL4R, IL6ST, ILF3, ILK, INPP5D, INSR, INTS6, IPO4, IRAK1, IRF3, IRF5, IRF7, IRS1, IRS4, ITCH, ITGB1,
ITGB2, ITGB3, ITGB4, ITGB7, ITK, ITSN1, ITSN2, JAK1, JAK2, JUP, KANK1, KCNH2, KDR, KHDRBS1, KHDRBS2, KHDRBS3, KHSRP, KIR3DL1, KIT, KPNA1, KPNA2, KPNA3, KPNB1, KSR1, KSR2,
L1CAM, LATS2, LCK, LCP2, LIG3, LIG4, LIMA1, LIMCH1, LIMK1, LIN28B, LMO7, LRRK1, LRRK2, LRSAM1, LYN, MAGI1, MAP2K1, MAP2K2, MAP2K3, MAP2K4, MAP2K5, MAP2K6, MAP2K7, MAP3K1, MAP3K11,
MAP3K2, MAP3K20, MAP3K3, MAP3K4, MAP3K5, MAP3K6, MAP3K7, MAP3K8, MAP4K4, MAPK1, MAPK10, MAPK11, MAPK12, MAPK13, MAPK14, MAPK15, MAPK3, MAPK6, MAPK7, MAPK8, MAPK8IP1, MAPK9, MAPKAPK2, MAPKAPK5, MARK1,
MARK2, MARK3, MARK4, MASTL, MATR3, MAX, MCM2, MCM4, MCM6, MCM7, MCRS1, MDC1, MDM4, MET, MEX3B, MEX3C, MEX3D, MITF, MKRN3, MLX, MLXIP, MLXIPL, MMS19, MNAT1, MNT,
MPP1, MPRIP, MSI2, MST1R, MTOR, MTREX, MUL1, MXD1, MXD4, MYC, MYLK, MYLK2, MYO1E, MYO1F, MYO7A, MYO9B, MYOD1, MYOF, NBN, NCBP1, NCF4, NCK1, NCK2, NCOA1, NCOA2,
NCOA3, NEDD4L, NEK1, NEK6, NEUROD2, NF1, NF2, NFAM1, NFATC1, NFATC2, NFKBIA, NHERF2, NIPBL, NLK, NOC3L, NOM1, NONO, NOTCH1, NOTCH4, NSD2, NUAK1, NUAK2, NUCLEOLIN, NUMB, NUP153,
NUP50, NXF1, NXF3, PABPC1, PABPC4, PACSIN3, PAIP1, PAK1, PAK2, PAK6, PARD3, PARD3B, PARD6A, PARD6B, PARD6G, PBK, PCBP1, PCBP2, PDCD4, PDGFRA, PDGFRB, PDHA1, PDK1, PDK2, PDK3,
PDK4, PDLIM5, PDLIM7, PDPK1, PDS5A, PDS5B, PDZK1, PECAM1, PHLDA3, PHLPP1, PHLPP2, PIGR, PIK3CA, PIK3CB, PIK3R1, PIM1, PJA2, PKN1, PKN2, PKP3, PLCB1, PLCG1, PLD1, PLD2, PLEKHF2,
PLK1, PLK3, PLXNA1, PLXNB1, PML, PMS2, PNKP, PNO1, POLDIP3, POT1, PPIE, PPP1R12A, PPP1R9A, PPP1R9B, PPP2R1A, PPP2R5A, PPP2R5C, PREX1, PRKAA1, PRKAA2, PRKACA, PRKACB, PRKAR1A, PRKAR1B, PRKAR2A,
PRKCA, PRKCB, PRKCD, PRKCE, PRKCI, PRKCQ, PRKCZ, PRKD1, PRKD2, PRKDC, PRKG1, PRKRA, PRKX, PRMT2, PRP4K, PSG2, PSG9, PSMD10, PSMD2, PSMD4, PTBP1, PTK2, PTK2B, PTPN11, PTPN13,
PTPN21, PTPN3, PTPN4, PTPN6, PTPRB, PTPRG, PTPRJ, PTPRK, PTPRO, PTPRZ1, PXN, QKI, RABGAP1, RAF1, RAI14, RALY, RANBP1, RANBP2, RANBP3, RASA1, RASGRP3, RAVER1, RBFOX1, RBFOX2, RBM10,
RBM14, RBM15, RBM22, RBM23, RBM25, RBM26, RBM27, RBM39, RBM4, RBM41, RBM42, RBM7, RBM8A, RBMX, RBMY1F, RBX1, RCHY1, RECQL, RELA, RFWD3, RGS12, RGS3, RIC8A, RICTOR, RIMS1,
RIMS2, RIOK1, RIPK2, RIPK3, RIPOR2, RNF11, RNF111, RNF115, RNF2, RNPS1, RPA1, RPA2, RPA3, RPA4, RPH3A, RPL8, RPS11, RPS2, RPS24, RPS6KA1, RPS6KA2, RPS6KA3, RPS6KA4, RPS6KA5, RPS6KB1,
RPS6KB2, RPTOR, RSPH14, RUFY1, SAFB, SAMSN1, SASH3, SBF1, SBK1, SCAF4, SCYL2, SF1, SF3B1, SFN, SFPQ, SGK1, SGK2, SGK3, SH2B2, SH2B3, SH2D2A, SH3BP2, SH3KBP1, SH3PXD2A, SH3RF1,
SHANK2, SHB, SHC1, SHC2, SLA, SLA2, SLAMF1, SLAMF6, SMAD1, SMAD2, SMAD3, SMAD4, SMAD5, SMAD6, SMAD7, SMAD9, SMARCA2, SMARCA5, SMARCAD1, SMARCAL1, SMG1, SMURF1, SMURF2, SNCAIP, SNIP1,
SNRNP200, SNRNP70, SNRPA, SNTA1, SNTB1, SNX27, SOCS1, SORBS2, SORBS3, SOS1, SPTAN1, SPTBN1, SQSTM1, SRBD1, SRC, SREK1, SRPK1, SRPK2, SRPK3, SRSF1, SRSF10, SRSF2, SRSF3, SRSF4, SRSF5,
SRSF6, SRSF7, SRSF9, SSB, STAG1, STAG2, STAT1, STAT3, STAT5A, STAT6, STAU1, STAU2, STK11, STK3, STK33, STK35, STK38, STK38L, STK4, STRBP, SUPT6H, SYK, SYMPK, SYNCRIP, SYVN1,
TAB2, TAB3, TAF15, TARBP2, TARDBP, TBC1D4, TBP, TCF4, TEC, TEX10, TFE3, TGFB1I1, TGFBR1, TGFBR2, TGM2, THY1, TIAL1, TIAM1, TJP1, TLK2, TLN1, TMEM63A, TNK2, TNS2, TOLLIP,
TOP2A, TOP2B, TP63, TP73, TRA2A, TRA2B, TRAF2, TRAF3, TRAF4, TRAF5, TRAF6, TRAP1, TRIB1, TRIB2, TRIB3, TRIM13, TRIM21, TRIM25, TRIM28, TRIM32, TRIM33, TRIM39, TRIM41, TRIM46, TRIM55,
TRIP10, TRIP12, TRPV1, TSC2, TSSK3, TTC3, TTF2, TTK, TYK2, U2AF2, U2SURP, UHRF2, UPF3A, UPF3B, USP9X, VASP, VAV1, VCAM1, VRK2, WAPL, WAS, WASL, WNK1, WNK4, WRN,
WWP1, WWP2, XIAP, XPO1, XPO5, XPO7, XPOT, XRCC5, YBX1, YBX3, YES1, YWHAB, YWHAE, YWHAG, YWHAH, YWHAQ, YWHAZ, ZAP70, ZDHHC17, ZNF638
